Organism: Drosophila melanogaster
Source: FlyBase phenotype annotations (phenotypic class, or the anatomical structure affected)

Genes whose perturbation gives this phenotype (1):
- cno (canoe): cno<R2> PMID:19596848

Phenotype: head mesoderm
Anterior region of mesoderm that forms a vertical plate beside the anterior midgut rudiment (Campos Ortega and Hartenstein, 1997). After its initial ingression during ventral furrow formation, it continues to recruit cells from the surface of the embryo until the end of stage 10 (Campos Ortega and Hartenstein, 1997). It gives rise to the pharyngeal musculature, hemocytes, the corpus cardiacum and the visceral muscle of the esophagus (Campos Ortega and Hartenstein, 1997; de Velasco et al., 2006).
Identifier: FBbt:00000127
Synonyms: hms; procephalic mesoderm
Parent terms: is a developing embryonic structure; is a primordium; part of mesoderm
